MBD6
Homo sapiens, miEAA, miRTarBase mature

microRNAs (43):
- hsa-miR-3689b-3p
- hsa-miR-223-5p
- hsa-miR-648
- hsa-miR-6883-5p
- hsa-miR-4688
- hsa-miR-5010-3p
- hsa-miR-34c-5p
- hsa-let-7b-5p
- hsa-miR-548e-5p
- hsa-miR-30b-3p
- hsa-miR-449b-5p
- hsa-miR-6743-5p
- hsa-miR-5008-5p
- hsa-miR-7106-5p
- hsa-miR-5088-5p
- hsa-miR-6499-3p
- hsa-miR-3689a-3p
- hsa-miR-4713-5p
- hsa-miR-24-3p
- hsa-miR-765
- hsa-miR-4728-5p
- hsa-miR-2116-3p
- hsa-miR-4280
- hsa-miR-3689c
- hsa-miR-142-3p
- hsa-miR-4784
- hsa-miR-532-3p
- hsa-miR-149-3p
- hsa-miR-4519
- hsa-miR-6871-5p
- hsa-miR-6780a-5p
- hsa-miR-6779-5p
- hsa-miR-34a-5p
- hsa-miR-449a
- hsa-miR-3150b-3p
- hsa-miR-150-5p
- hsa-miR-486-3p
- hsa-miR-6799-5p
- hsa-miR-6785-5p
- hsa-miR-1273h-5p
- hsa-miR-4721
- hsa-miR-124-3p
- hsa-miR-6073
